# L-aspartate N-acetyltransferase activity

Organism: Xenopus laevis
Source: Gene Ontology annotations
Aspect: molecular function
Evidence codes: IEA electronic annotation

Catalysis of the reaction: L-aspartate + acetyl-CoA = N-acetyl-L-aspartate + CoA + H+.

Genes annotated directly (2):
- nat8l.L (N-acetyltransferase 8 like L homeolog): enables, IEA
- nat8l.S (N-acetyltransferase 8 like S homeolog): enables, IEA

Identifier: GO:0017188
Synonyms: acetyl-CoA:L-aspartate N-acetyltransferase activity; aspartate N-acetyltransferase activity
Parent terms: is a L-amino-acid N-acetyltransferase activity
